Organism: Homo sapiens
Source: miEAA, GO Annotations indirect mature

microRNAs (37):
- hsa-miR-1295b-3p
- hsa-miR-508-5p
- hsa-miR-6879-3p
- hsa-miR-215-3p
- hsa-miR-766-3p
- hsa-miR-1273c
- hsa-miR-3664-5p
- hsa-miR-6844
- hsa-miR-6720-5p
- hsa-miR-6512-3p
- hsa-miR-129-5p
- hsa-miR-182-3p
- hsa-miR-548av-3p
- hsa-miR-6794-3p
- hsa-miR-362-3p
- hsa-miR-1304-3p
- hsa-miR-6773-3p
- hsa-miR-5007-5p
- hsa-miR-26a-5p
- hsa-miR-6849-3p
- hsa-miR-4796-5p
- hsa-miR-3941
- hsa-miR-186-3p
- hsa-miR-375-3p
- hsa-miR-8055
- hsa-miR-500b-3p
- hsa-miR-744-5p
- hsa-miR-1292-3p
- hsa-miR-6747-3p
- hsa-miR-4639-3p
- hsa-miR-192-5p
- hsa-miR-215-5p
- hsa-miR-3159
- hsa-miR-329-3p
- hsa-miR-181a-5p
- hsa-miR-383-3p
- hsa-miR-6778-3p

microRNA set: UDP-N-acetylglucosamine transmembrane transport (GO:1990569)
